Organism: Homo sapiens
Source: Harmonizome dataset Pathway Commons Protein-Protein Interactions
Set type: interacting protein
Association: protein-protein associations from low-throughput or high-throughput protein-protein interaction data
Measurement: association by data aggregation

Genes (409):
AARS1, ABCD1, ACLY, ACOT8, ACTB, ACTG1, ACTG2, ACTN1, ACTN2, ACTN3, ACTN4, ADK, AFG3L2, AGO2, AGO3, AGPAT5, AHCY, AIMP1, ALAD, ALDH18A1, ALDH1L2, ALDH2, AP1B1, AP2B1, AP3B1,
APEH, ARF1, ARHGAP4, ARHGEF2, ARHGEF7, ATAD1, ATAD3A, ATAD3C, ATG7, ATL3, ATP1A1, ATP1A2, ATP1A4, ATP2A1, ATP2A2, ATP2A3, ATP2B1, ATP2B2, ATP2B3, ATP2B4, ATP4A, ATP5F1B, ATP6V1A, ATP6V1B2, ATP6V1H,
ATXN1, ATXN10, BABAM2, BAG6, BUB3, BZW2, C1QBP, CAMK2D, CAND1, CANX, CAP1, CAPN2, CAPZA1, CARD9, CARS1, CAT, CCT2, CCT3, CCT5, CCT6A, CCT7, CCT8, CDC37, CHI3L1, CKAP4,
CLGN, CLN5, CLNS1A, CLTC, CNOT10, CNOT11, CNOT3, COLGALT1, COPA, COPB1, COPB2, COPE, COPG1, COPG2, CORO7, COXFA4, CPSF6, CPT1A, CSDE1, CSE1L, CSTF3, CTPS1, CTPS2, CUL4A, CUL4B,
CYFIP1, CYFIP2, CYRIA, CYRIB, DARS1, DCTN2, DDB1, DDOST, DHCR24, DHCR7, DHX15, DHX9, DICER1, DLST, DNAJA1, DNAJA2, DNAJC9, DNM1, DNM1L, DNM2, DNM3, DOCK8, DPYSL2, DYNC1I2, DYNC1LI2,
EEF1A1, EEF1A1P5, EEF1A2, EEF1D, EEF1G, EEF2, EFTUD2, EIF3B, EIF3D, EIF3F, EIF3H, EIF4A1, EIF4A2, EIF4B, EIF4G1, EIF4G3, ELMO2, EMD, ERGIC3, ERLIN1, ERLIN2, ESYT1, ESYT2, EXOC5, FAF2,
FAR1, FASN, FDFT1, FKBP8, GALK1, GARS1, GART, GCN1, GFPT1, GFPT2, GMPS, GNA12, GNA13, GNAI2, GNAI3, GNAL, GNAO1, GNAS, GNAT3, GRK2, GRK3, H1-1, H1-6, HADHA, HADHB,
HARS1, HAT1, HEATR3, HNRNPD, HNRNPF, HNRNPH1, HNRNPM, HNRNPR, HSP90AA1, HSP90AA2P, HSP90AA4P, HSP90AB1, HSP90AB2P, HSP90AB4P, HSP90B1, HSPA9, HSPD1, IARS1, IDH1, IDH2, IKBIP, IKBKB, IKBKG, ILKAP, IMMT,
IMPDH2, IPO4, IPO5, IPO7, IPO8, IPO9, ITGB2, KARS1, KCTD12, KHSRP, KIF5A, KIF5B, KIF5C, KLC1, KPNB1, KTN1, LANCL1, LARS1, LCP1, LGR4, LMAN2, LPCAT1, LPCAT2, LRPPRC, LRRC4,
LRRC8C, LRRK2, M6PR, MAPK1, MARS1, MCM2, MCM4, MCM6, MOGS, MSH2, MTA2, MYCBP, MYH9, MYO1E, MYO1F, NCAPG, NCKAP1L, NCSTN, NDUFS1, NEK9, NIBAN1, NOMO1, NONO, NRDC, NSF,
NUCLEOLIN, OGDH, OGDHL, OLA1, OPLAH, OTOP2, OTULINL, OXA1L, PABPC1, PABPC3, PABPC4, PAICS, PCBD1, PCBP1, PCBP2, PDCD6IP, PDHA1, PDHB, PDIA6, PFKL, PFKP, PHGDH, PIK3CA, PIK3CB, PIK3R1,
PIK3R2, PIK3R3, PLAA, PLIN3, PLOD1, PLP1, PLS1, PLS3, POLD1, PPA2, PPP1CA, PPP1CB, PPP1CC, PPP2CB, PPP2R2A, PPT1, PRKACA, PRKACB, PRKAG1, PRKCD, PRKDC, PRMT1, PRMT5, PRR4, PSMC3,
PSMC4, PSMC5, PSMC6, PSMD1, PSMD11, PSMD12, PSMD13, PSMD14, PSMD2, PSMD3, PSMD6, PSMD7, PTK2B, QARS, RARS1, RBBP4, RBM10, RNH1, RNPEP, RPL23, RPL38, RPLP0, RPS20, RPS27, RPS6KA1,
RPS6KA2, RPS6KA3, RRM1, RUVBL1, RUVBL2, SART3, SCAMP3, SCCPDH, SCFD2, SCYL1, SDHA, SEC23B, SEC63, SERPINB8, SERPINH1, SF3A1, SFXN3, SH3BP1, SLC1A5, SLC25A12, SLC25A13, SLC25A24, SLC25A3, SLC25A4, SLC25A5,
SLC25A6, SLC3A2, SLC7A5, SLC7A9, SMARCB1, SNAP25, SQOR, SRPRA, SSR4, STAT3, STXBP1, STXBP2, SUN2, SURF4, SYNCRIP, TAB1, TARBP2, TARS1, TECR, TIMM50, TMEM33, TMPO, TNPO1, TNPO2, TNRC6B,
TPP1, TRAP1, TRIM28, TRIP13, TUBA1A, TUBA1C, TUBAL3, TUBB, TUBB1, TUBB3, TUBB4A, TUBB8, TUFM, UBA1, UBA7, UBC, UBE3C, UQCRC2, USP15, VARS1, VCP, VDAC2, VPS35, WASHC5, WDR77,
XPO1, XPO4, XPO7, XPOT, XRCC4, XRCC5, XRCC6, ZMPSTE24, ZWILCH

Gene set: ATP1A3
ATPase, Na+/K+ transporting, alpha 3 polypeptide. The protein encoded by this gene belongs to the family of P-type cation transport ATPases, and to the subfamily of Na+/K+ -ATPases. Na+/K+ -ATPase is an integral membrane protein responsible for establishing and maintaining the electrochemical gradients of Na and K ions across the plasma membrane. These gradients are essential for osmoregulation, for sodium-coupled transport of a variety of organic and inorganic molecules, and for electrical excitability of nerve and muscle. This enzyme is composed of two subunits, a large catalytic subunit (alpha) and a smaller glycoprotein subunit (beta). The catalytic subunit of Na+/K+ -ATPase is encoded by multiple genes. This gene encodes an alpha 3 subunit. Alternatively spliced transcript variants encoding different isoforms have been found for this gene. [provided by RefSeq, Jan 2012] (NCBI Entrez Gene Database, 478)
Link: http://www.ncbi.nlm.nih.gov/gene/478
